microRNA set: glycerate dehydrogenase activity (GO:0008465)
Species: Homo sapiens
Database: miEAA, GO Annotations indirect mature

microRNAs (2):
- hsa-miR-1180-3p
- hsa-miR-92b-3p
